telomerase RNA stabilization
Schizosaccharomyces pombe, Gene Ontology annotations

Prevention of degradation of telomerase RNA (TERC) molecules.

Identifier: GO:0090669
Synonyms: TERC stabilization
Parent terms: is a RNA stabilization
Aspect: biological process
Evidence codes: IMP mutant phenotype

Genes annotated directly (1):
- pof8 (LARP7 family RNA-binding protein Pof8/Lar7): involved in, IMP PMID:29422501; IMP PMID:33378677
